Periodic fever familial autosomal dominant
Homo sapiens, Enrichr library Rare Diseases GeneRIF ARCHS4 Predictions

Set type: genes associated with a disease
Resource: https://www.ncbi.nlm.nih.gov/gene/about-generif

Genes (200):
ABTB1, AC018755.18, ACSL1, ADA2, ADAM8, ADGRE1, ADGRE2, ADGRE3, ADGRE5, ADGRG3, ADORA2A, ALOX5, AMPD3, AOAH, AP5B1, APBB1IP, APOBEC3A, APOBR, AQP9, ARAP1, ARHGAP27, ARHGAP30, ARRB2, BCL3, BCL6,
C5AR1, CASP4, CASP5, CCR1, CCR5, CCRL2, CD300LB, CD4, CD53, CEACAM3, CEBPB, CFP, CHST15, CLEC4E, CLEC7A, CPPED1, CR1, CSF2RB, CTSS, CXCR1, CXCR2, CYTH4, DDX60L, DHX58, DOK3,
DPEP2, EFHD2, EHD1, ELF4, ELL, EMILIN2, EVI2B, FCGRT, FFAR2, FGR, FMNL1, FPR1, FPR2, G0S2, GBP2, GLT1D1, GMIP, GPR132, GPR84, GPSM3, HCAR2, HCK, HCLS1, HELZ2, HK3,
HLA-B, HLA-E, HRH2, IFNGR2, IGSF6, IL10RA, IL17RA, IL1B, IL1RN, IL6R, IRAK2, IRAK3, IRF1, ITGAM, ITGAX, JAML, KDM6B, LAPTM5, LCP1, LCP2, LILRA1, LILRA2, LILRA5, LILRA6, LILRB1,
LILRB2, LILRB3, LIPN, LITAF, LRRC25, LSP1, LYN, MAN2B1, MAP2K3, MCL1, MNDA, MPEG1, MX2, MXD1, MYO1F, NADK, NCF1, NCF1B, NCF1C, NCF2, NCF4, NFAM1, NFKB2, NIBAN1, NINJ1,
NLRC4, NOD2, OGFRL1, OSCAR, P2RY13, PFKFB3, PIK3AP1, PIK3R5, PILRA, PLAUR, PLBD1, PLCB2, PLEKHO2, PLXNC1, PPP1R18, PRKCD, PROK2, PTAFR, PTGS2, PTPRE, RASGRP4, RASSF2, RASSF5, RELB, RELT,
RHOG, RIN3, RNF149, RNF19B, SBNO2, SECTM1, SIGLEC1, SIGLEC14, SIGLEC5, SIGLEC9, SIRPA, SIRPB1, SIRPB2, SLC11A1, SLC15A3, SLC43A2, SMAP2, SOCS3, SOD2, SPI1, SQOR, STK40, STX11, TAP1, TBXAS1,
TCIRG1, THEMIS2, TLR1, TLR2, TLR4, TLR8, TMEM71, TNFAIP2, TNFRSF10C, TNFRSF1B, TNIP1, TRAF1, TREM1, TREML4, TRIM25, TYMP, TYROBP, VASP, VAV1, VNN2, VSIR, WAS, WIPF1, ZC3H12A, ZDHHC18
